Phenotype: decreased ribonuclease activity
Species: Schizosaccharomyces pombe
Database: PomBase single-locus phenotype annotations
Description: A molecular function phenotype in which the observed rate of a ribonuclease activity is decreased.
Identifier: FYPO:0003822
Synonyms: reduced ribonuclease activity
Parent terms: is a decreased catalytic activity; is a abnormal ribonuclease activity

Genes whose perturbation gives this phenotype (5):
- ago1 (argonaute): ago1-D580A,D651A (amino_acid_mutation, Not assayed or wild type, Enzyme assay data) PMID:16931764; ago1-D580A (amino_acid_mutation, Not assayed or wild type, Enzyme assay data) PMID:16931764; ago1-D651A (amino_acid_mutation, Not assayed or wild type, Enzyme assay data) PMID:16931764
- dis3 (3'-5' exoribonuclease subunit Dis3): dis3-RNB (amino_acid_mutation, Not assayed or wild type, Enzyme assay data) PMID:17380189; dis3-54 (amino_acid_mutation, Not assayed or wild type, Enzyme assay data) PMID:17380189
- eri1 (double-strand siRNA ribonuclease Eri1): eri1-EXO (partial_amino_acid_deletion, Not assayed or wild type, Enzyme assay data) PMID:16797182; eri1-AA (amino_acid_mutation, Not assayed or wild type, Enzyme assay data) PMID:16797182
- puf3 (pumilio family RNA-binding protein Puf3): puf3-IDR-158-258 (partial_amino_acid_deletion, Not assayed or wild type, Enzyme assay data) PMID:41184513; puf3-IDR-1-258 (partial_amino_acid_deletion, Not assayed or wild type, Enzyme assay data) PMID:41184513
- rcd1 (CCR4-NOT complex subunit Rcd1): not9-L229K,P157E,V173E,Y195D,A200K,A240K (amino_acid_mutation, Not assayed or wild type, Enzyme assay data) PMID:41184513
